left-handed Z-RNA immune receptor activity
Mus musculus, Gene Ontology annotations

Combining with a left-handed Z-RNA and transmitting the signal to initiate an innate immune response. Z-RNA is a left-handed double-helical conformation of RNA in which the phosphate backbone zigzags.

Identifier: GO:7770073
Synonyms: Z-RNA immune receptor activity
Parent terms: is a double-stranded RNA immune receptor activity
Aspect: molecular function
Evidence codes: IDA direct assay

Genes annotated directly (1):
- Zbp1 (Z-DNA binding protein 1): enables, IDA PMID:32200799; IDA PMID:32296175
